Relations of Homo sapiens NR3C1 in MSigDB transcription factor motif sets, through Pathway Commons

NR3C1 controls expression of ABCD2; ABCG8; ACBD3; ACKR1; ACVR2A; ADAMTSL1; ADCY3; ADCY6; ADGRB3; ADGRD1; ADGRG6; ADIG; ADISSP; ADK; ADNP; ADORA1; AFF3; AGAP3; AHSG; AKAP5; AKAP7; AKNAD1; AMOT; AMOTL1; AMY2A.
NR3C1 controls expression of ANAPC10; ANGPTL2; ANK3; ANO3; ANP32D; ANTXR1; AP4M1; APBA1; AQP4; AQP4-AS1; ARFIP2; ARG2; ARHGAP44; ARHGAP6; ARHGEF19; ARL4C; ARPP21; ARX; ASB2; ASF1A; ASXL2; ATF7; ATF7IP; ATG2B; ATOH7.
NR3C1 controls expression of ATP1A3; ATP5MC3; ATP8A1; ATRNL1; ATXN1; AUTS2; B3GALT2; B3GNT5; B4GALT5; BACE2; BACH1; BARHL2; BCL6; BCL7A; BCL9; BCLAF3; BDNF; BEND4; BHLHA15; BHLHE22; BHLHE40; BMP10; BMPR2; BNC2; BNIP2.
NR3C1 controls expression of BRD4; BRINP3; BRME1; BRS3; BTK; C10orf53; C19orf48P; C1orf43; C22orf31; C2CD2L; C6orf62; CA14; CA5B; CACNA1G; CACNA2D2; CACNB3; CALCR; CALCRL; CALD1; CAMKV; CAMLG; CAPN6; CASZ1; CBLN4; CCAR2.
NR3C1 controls expression of CCDC140; CCDC33; CCDC6; CCL18; CCM2L; CCN2; CD109; CD24; CD36 [PMID 35589016]; CD52; CD96; CDC42EP4; CDH2; CDH6; CDK2AP1; CDKL5; CDKN1A [PMID 11080152]; CDKN1B; CDKN2C; CEACAM4; CEP120; CER1; CHAT; CHD6; CHRM1.
NR3C1 controls expression of CHST9; CLC; CLDN10; CLEC1A; CNGB3; CNOT2; CNTF; CNTN4; COLCA1; COLQ; COPB1; CPA3; CPB1; CPEB4; CPNE1; CRCT1; CREBBP; CRHR2; CSNK1G1; CSRP3; CTDSPL; CTNND2; CUEDC1; CUL9; CUZD1.
NR3C1 controls expression of CXCL14; CXCR4; CYB5R4; CYLD; DAAM2; DAW1; DCHS2; DCUN1D3; DCX; DEFB119; DGKH; DHX29; DHX38; DHX40; DLG3; DLG5; DLL4; DLX1; DLX2; DLX3; DNAAF6; DNAJA2; DNAJC3; DND1; DOCK4.
NR3C1 controls expression of DOK1; DOLPP1; DPF3; DRG2; DSG1; DST; DSTN; DTNA; DTX2; DUSP10; DYNLL1; E2F4; EDARADD; EEF1B2; EFNA1; EGR1 [PMID 15834420]; EHF; EIF4ENIF1; EIF4G2; ELAVL2; ELAVL4; ELF5; ELMO1; ELOVL4; ELOVL6.
NR3C1 controls expression of EMILIN1; ENOX2; ENPP2; ENTREP1; EP300; EPB41L3; EPG5; EPHA2; EPHA7; ERCC6L2; ESR1; ESRRA; ETS1; ETV6; EVA1C; EYA1; EYA2; F11; FAM120A; FAM227B; FAM53C; FANCB; FANK1; FBLIM1; FBXW4.
NR3C1 controls expression of FBXW7; FCHSD2; FEM1C; FEN1; FERD3L; FES; FGD4; FGF10; FGF12; FGF13; FGF17; FGF9; FIGN; FILIP1; FLRT3; FMO1; FOXA1; FOXC1; FOXP4; FRA10AC1; FRY; FSTL5; G3BP2; GAB2; GABRA1.
NR3C1 controls expression of GAL3ST3; GASK1B; GATA3; GBE1; GCNT3; GDNF; GEN1; GFOD1; GIPC2; GLRA2; GLYR1; GMPR2; GNB1L; GOLGA2P11; GOT2; GPANK1; GPBP1; GPD1; GPHA2; GPM6A; GPM6B; GPRC6A; GRAP; GRB2; GREB1.
NR3C1 controls expression of GRIA3; GRIN2B; GRM2; GRM3; GRP; GSDMA; GYS1; H2AZ1; H3-3B; HAPLN1; HAPLN2; HAUS3; HAUS4; HEPACAM; HEXIM1; HFE; HIVEP1; HMGB1; HMGCS1; HMGN2; HMGN5; HNMT; HOXA11; HOXA2; HOXA3.
NR3C1 controls expression of HOXA5; HOXB3; HOXB5; HOXB7; HOXB8; HOXC12; HOXC4; HOXC5; HOXC6; HOXD10; HTN1; HTR2C; ICE2; ICMT-DT; IER3; IKZF2; IKZF4; IL10; IL1A; IL1RAPL1; IL23A; INSM1; INTS10; INTS4P1; IP6K2.
NR3C1 controls expression of IRX4; ISL1; ITGAL; ITGBL1; ITPR3; JDP2; JMJD1C; JPH1; JPH2; KCNA5; KCNB2; KCNC1; KCND2; KCNH5; KCNIP1; KCNJ1; KCNK10; KCNK3; KCNV1; KCTD15; KCTD4; KHDRBS1; KIF13A; KIZ; KLF10.
NR3C1 controls expression of KLF3; KLF3-AS1; KLF5; KLF8; KLHL23; KLHL5; KLHL7; KLK15; KMT2B; KMT2D; KRT10; KRT20; KRT222; KRT23; KTN1; LAMB1; LAMTOR3; LARGE1; LASP1; LBX1; LCOR; LEAP2; LEMD1; LGI1; LGI3.
NR3C1 controls expression of LHX6; LIFR; LIN54; LINC00114; LINC00472; LINC00670; LINC01565; LINGO1; LMO3; LMOD1; LOX; LOXL1; LOXL3; LRCH2; LRMDA; LRP5; LRR1; LRRC17; LRRC37BP1; LRRC57; LRRC8A; LRRFIP1; LRRN3; LRRTM3; LRRTM4.
NR3C1 controls expression of LSAMP; LTBP3; LUC7L; LUC7L3; LURAP1L; LYSMD2; LZTS2; MAGEC3; MAGED1; MAP1B; MAP3K19; MAP4K5; MAPK6; MARCHF7; MARCKSL1; MASP1; MBIP; MBNL1; MBNL2; MBP; MCC; MCM7; ME1; MEA1; MED13.
NR3C1 controls expression of MEF2C; MEIS2; METAP1; MIA; MIDEAS; MIR22HG; MIR7-3HG; MITF; MMP11; MMP14; MMP7; MOAP1; MOSPD2; MPZ; MRM1; MRPL14; MRPS18B; MT2A [PMID 23994556]; MTMR10; MTREX; MXI1; MYCBP; MYCT1; MYH4; MYL3.
NR3C1 controls expression of MYOM3; NCAM1; NCDN; NCKAP5; NCOA3; NDST2; NDST4; NDUFAF4; NDUFS1; NECAB3; NEDD4; NEDD8; NEGR1; NEK9; NEUROD4; NEUROD6; NEXN; NFIL3; NHLH1; NIPBL; NKX2-8; NLK; NLRP10; NNAT; NOG.
NR3C1 controls expression of NOTCH1; NOTCH4; NPEPPS; NPR2; NR1H4; NR2F1; NRG1; NRP2; NSD1; NSD2; NSD3; NT5C3A; NUDT16; NUFIP2; NUP62CL; NUTF2; OBSCN; OLFML2A; ONECUT1; ONECUT2; OPA3; OPN1SW; OPTC; OTP; OTX1.
NR3C1 controls expression of OTX2; PABPC4; PACS1; PACSIN3; PAF1; PAK1IP1; PALLD; PAN2; PANK1; PARP8; PATL1; PAX2; PAX3; PAX7; PCBP4; PCDH1; PCDH18; PCDH8; PCDH9; PDAP1; PDC; PDCL2; PDE2A; PDE4D; PDE6D.
NR3C1 controls expression of PDGFB; PDGFRA; PDHA2; PDYN; PDZD2; PDZD9; PDZRN4; PGGT1B; PGM2L1; PHF21A; PHF3; PHOSPHO2; PHYKPL; PI4KB; PICALM; PIGV; PIK3R1; PKP4; PLAG1; PLAGL1; PLPPR1; PLSCR3; PMCHL1; PMCHL2; POLD4.
NR3C1 controls expression of PON2; PPM1A; PPM1B; PPM1J; PPP1CC; PPP1R10; PPP2R2A; PPP2R2B; PPP2R3A; PRDM1; PRDM14; PRDX2; PRDX6; PRG2; PRG4; PRKAG1; PRKCG; PROK2; PROX1; PRRG4; PRRX1; PRX; PSEN1; PSENEN; PTMS.
NR3C1 controls expression of PTPDC1; PUM2; PXN; PYGM; QKI; QRICH1; R3HDM2; RAB10; RAB11A; RAB1B; RAB30; RAB34; RAB37; RAB39A; RAB3C; RAB3GAP2; RANBP6; RANBP9; RAP2B; RAPGEFL1; RARA; RBBP7; RBM23; RBM24; RBM3.
NR3C1 controls expression of RBM47; RBM4B; RBMS1; RBMS3; RBX1; RCN1; RCOR2; RELCH; RERE; RESF1; RGL2; RGN; RGS3; RHEBL1; RIMS2; RIPOR1; RND1; RNF128; RNF13; RNF152; RNF38; RORA; ROS1; RRAGD; RREB1.
NR3C1 controls expression of RSRC1; RTKN; RTL10; RTL3; RUNX1T1; RUVBL2; RWDD1; SALL2; SCARB2; SCD; SCHIP1; SCML1; SCUBE3; SDC1; SEC24D; SEM1; SEMA3A; SEMA4C; SENP3; SEPTIN7; SERPINB12; SESN3; SESTD1; SETBP1; SF3B1.
NR3C1 controls expression of SF3B4; SGK2; SGMS2; SH2D1A; SH3BP4; SHCBP1L; SHH; SHISA6; SHOX2; SIT1; SIX1; SIX4; SKIDA1; SKIL; SLAIN1; SLC12A8; SLC15A2; SLC18A3; SLC25A10; SLC2A2; SLC32A1; SLC35D1; SLC38A2; SLC38A6; SLC6A11.
NR3C1 controls expression of SLC7A11; SLC7A2; SLC9A1; SLC9A9; SMAD6; SMC6; SMG9; SMPX; SNAPC1; SND1; SNORC; SNX16; SNX17; SORBS1; SORL1; SOX5; SPATA31G1; SREK1; SRGAP1; SRGN; SRPK2; SRSF6; SSBP2; SSH2; ST13.
NR3C1 controls expression of STIM1; STK3; STK35; STMN1; SULT2A1; SUN2; SV2B; SYNCRIP; SYP; SYT6; TAAR2; TAFA1; TAGAP; TANK; TAS2R60; TASOR; TBL1XR1; TCF12; TCN2; TEAD1; TEAD2; TECTA; TEF; TERF2; TET2.
NR3C1 controls expression of TFAP2D; TGIF1; TIAL1; TIE1; TIMM8A; TMEM101; TMEM115; TMEM145; TMEM164; TMEM185A; TMEM204; TMEM258; TMEM86A; TMOD3; TNIP3; TNMD; TNNC1; TNNI1; TNNT3; TNS2; TOP6BL; TPM1; TRAF6; TRAIP; TRIM54.
NR3C1 controls expression of TRIM55; TRIM63 [PMID 18612045, 24920680, 27869526]; TRIP11; TRMT9B; TSC22D3 [PMID 25136773]; TSGA10; TSHZ2; TSPAN8; TSSK1B; TSSK3; TUBB2B; TUBB4A; TXNIP; TXNL4B; TYRO3; U2AF1L4; UBE2K; UBE2Z; UBE3A; UBL4A; UBR1; UBR2; USP2; USP54; UTP18.
NR3C1 controls expression of UVRAG; VAX1; VCP; VCPKMT; VGF; VIS1; WASF2; WBP11; WDR49; WDR81; WFIKKN2; WIF1; WNT2; WNT3; WNT4 [PMID 23275455]; WNT8B; WNT9A; WT1-AS; WWP2; YARS1; ZBTB32; ZBTB45; ZBTB9; ZC3H11A; ZDHHC22.
NR3C1 controls expression of ZDHHC5; ZEB2; ZIC2; ZIC4; ZMYND8; ZNF205; ZNF24; ZNF277; ZNF385B; ZNF423; ZNF436; ZNF513; ZNF532; ZNF654; ZNF775; ZNRF2; ZP3.
NR3C1 has its expression controlled by AHR; CEBPA; CREB1; E4F1; FOXF2; FOXO4; GATA1; GTF3A; IL10; LMO2; PAX4; TCF3; TFAP2A; TFAP2C; TGIF1; ZBTB18.